Organism: Homo sapiens
Source: Gene Ontology annotations
Aspect: cellular component
Evidence codes: IBA biological aspect of ancestor; IC inferred by curator; IDA direct assay; IEA electronic annotation; NAS non-traceable author statement

Genes annotated directly (14):
- CARMIL2 (capping protein regulator and myosin 1 linker 2): located in, NAS PMID:26578515
- CNR2 (cannabinoid receptor 2): located in, IEA
- JAK1 (Janus kinase 1): is active in, IC PMID:10825200; IC PMID:7543512; IC PMID:7929391; IC PMID:7973659; 3 more | located in, IEA
- JAK2 (Janus kinase 2): is active in, IC PMID:7528775; IDA PMID:8007942 | located in, IEA
- JAK3 (Janus kinase 3): is active in, IC PMID:18829468; IDA PMID:7568001; IC PMID:7973659 | located in, IEA
- MCF2L (MCF.2 cell line derived transforming sequence like): located in, IDA PMID:15157669
- MYD88 (MYD88 innate immune signal transduction adaptor): is active in, IDA PMID:16751103
- PLEKHA4 (pleckstrin homology domain containing A4): is active in, IBA | located in, IDA PMID:31091453
- RYR2 (ryanodine receptor 2): located in, IEA
- TGM3 (transglutaminase 3): located in, IDA PMID:5038456
- TIRAP (TIR domain containing adaptor protein): is active in, IDA PMID:16751103
- TRAF3IP2 (TRAF3 interacting protein 2): is active in, IC PMID:20554964
- TRAF6 (TNF receptor associated factor 6): is active in, IC PMID:19825828
- TYK2 (tyrosine kinase 2): is active in, IC PMID:7543512 | located in, IEA

Further genes annotated to more specific terms (36):
GNG2, GNG5B, GNB4, GNB2, GNG4, GNG8, GNG11, GNAT3, GNG14, GNAS, GNAI3, GNG10, GNG5, GNAT2, GNGT2, GNG7, GNA14, GNAT1, GNB3, GNG3, GNA12, GPR88, GNAI1, GNB5, GNAI2,
GNAO1, GNAQ, GNA11, GNAZ, GNB1, GNA13, GNAL, GNGT1, GNG13, GNA15, GNG12

GO term: extrinsic component of cytoplasmic side of plasma membrane
The component of a plasma membrane consisting of gene products and protein complexes that are loosely bound to its cytoplasmic surface, but not integrated into the hydrophobic region.
Identifier: GO:0031234
Synonyms: extrinsic to internal leaflet of plasma membrane; extrinsic to internal side of plasma membrane
Parent terms: is a extrinsic component of plasma membrane; part of cytoplasmic side of plasma membrane
Child terms with annotated genes: heterotrimeric G-protein complex (36)
